G-protein alpha-subunit binding (GO:0001965)
Mus musculus, miEAA, GO Annotations indirect mature

microRNAs (67):
- mmu-let-7b-5p
- mmu-miR-1187
- mmu-miR-1193-3p
- mmu-miR-1198-5p
- mmu-miR-124-3p
- mmu-miR-133a-3p
- mmu-miR-136-5p
- mmu-miR-149-5p
- mmu-miR-150-5p
- mmu-miR-15a-5p
- mmu-miR-17-5p
- mmu-miR-181a-5p
- mmu-miR-1839-5p
- mmu-miR-185-5p
- mmu-miR-1912-3p
- mmu-miR-1971
- mmu-miR-1981-5p
- mmu-miR-199a-5p
- mmu-miR-19b-3p
- mmu-miR-1a-3p
- mmu-miR-223-3p
- mmu-miR-24-3p
- mmu-miR-296-3p
- mmu-miR-297a-5p
- mmu-miR-297b-5p
- mmu-miR-297c-5p
- mmu-miR-298-5p
- mmu-miR-301b-3p
- mmu-miR-30a-5p
- mmu-miR-30b-5p
- mmu-miR-30c-5p
- mmu-miR-30d-5p
- mmu-miR-30e-5p
- mmu-miR-3110-5p
- mmu-miR-324-3p
- mmu-miR-329-3p
- mmu-miR-338-5p
- mmu-miR-339-3p
- mmu-miR-340-5p
- mmu-miR-3473a
- mmu-miR-34b-5p
- mmu-miR-362-3p
- mmu-miR-362-5p
- mmu-miR-384-5p
- mmu-miR-425-5p
- mmu-miR-466a-5p
- mmu-miR-466d-5p
- mmu-miR-466e-5p
- mmu-miR-466f-3p
- mmu-miR-466i-5p
- mmu-miR-466k
- mmu-miR-466l-5p
- mmu-miR-466p-5p
- mmu-miR-466q
- mmu-miR-5098
- mmu-miR-511-3p
- mmu-miR-5125
- mmu-miR-5127
- mmu-miR-541-5p
- mmu-miR-582-5p
- mmu-miR-590-3p
- mmu-miR-664-3p
- mmu-miR-693-3p
- mmu-miR-758-3p
- mmu-miR-7b-5p
- mmu-miR-878-5p
- mmu-miR-882
